cellular response to arachidonate
Homo sapiens, Gene Ontology annotations

Any process that results in a change in state or activity of a cell (in terms of movement, secretion, enzyme production, gene expression, etc.) as a result of an arachidonic acid stimulus.

Identifier: GO:1904551
Synonyms: cellular response to arachidonic acid
Parent terms: is a cellular response to fatty acid; is a response to arachidonate
Aspect: biological process
Evidence codes: IDA direct assay; IEA electronic annotation; ISS sequence or structural similarity

Genes annotated directly (3):
- KCNK10 (potassium two pore domain channel subfamily K member 10): involved in, IDA PMID:26919430
- KCNK4 (potassium two pore domain channel subfamily K member 4): involved in, IDA PMID:26919430
- KCNK2 (potassium two pore domain channel subfamily K member 2): involved in, ISS; IEA
